Gene list: radula
Species: Homo sapiens
Database: Harmonizome dataset TISSUES Text-mining Tissue Protein Expression Evidence Scores
Description: A flexible tonguelike organ in certain mollusks, having rows of horny teeth on the surface. (BRENDA Tissue and Enzyme Source Ontology, BTO_0001506)
Set type: tissue
Association: protein-tissue associations from automated text-mining of biomedical literature
Measurement: association by text-mining

Genes (13):
MB, IDH3B, NME3, NME4, IDO1, NME2, PPP1R12A, IDH2, PFKM, HK1, PYGB, PYGL, PYGM
